GO term: positive regulation of protein localization to Cajal body
Species: Sus scrofa
Database: Gene Ontology annotations
Description: Any process that activates or increases the frequency, rate or extent of protein localization to Cajal body.
Identifier: GO:1904871
Synonyms: positive regulation of protein localisation in Cajal body; positive regulation of protein localisation to Cajal body; positive regulation of protein localization in Cajal body; up regulation of protein localisation in Cajal body; up regulation of protein localisation to Cajal body; up regulation of protein localization in Cajal body
Parent terms: is a positive regulation of protein localization to nucleus; is a regulation of protein localization to Cajal body
Regulates: positively regulates protein localization to Cajal body
Aspect: biological process
Evidence codes: IEA electronic annotation

Genes annotated directly (1):
- LARP7 (La ribonucleoprotein 7, transcriptional regulator): involved in, IEA
